Disease: muscular dystrophy
Species: Saccharomyces cerevisiae S288C
Database: Alliance of Genome Resources disease annotations
Description: A myopathy is characterized by progressive skeletal muscle weakness degeneration.
Identifier: DOID:9884
Synonyms: muscular dystrophies; myodystrophica; myodystrophies; myodystrophy
Parent terms: is a myopathy
Child terms with annotated genes: congenital muscular dystrophy (12); oculopharyngeal muscular dystrophy (1); distal myopathy (3); glycogen storage disease VII (2); Duchenne muscular dystrophy (1); limb-girdle muscular dystrophy (18); Emery-Dreifuss muscular dystrophy (2); facioscapulohumeral muscular dystrophy (3); myotonic disease (5)
Evidence codes: IEA electronic annotation

Associated genes (11):
- ACT1 (actin): implicated via orthology, IEA based on ACTA1 (Hsa)
- CKI1 (bifunctional choline kinase/ethanolamine kinase CKI1): implicated via orthology, IEA based on CHKB (Hsa)
- EKI1 (bifunctional choline kinase/ethanolamine kinase EKI1): implicated via orthology, IEA based on CHKB (Hsa)
- FAD1 (FMN adenylyltransferase): implicated via orthology, IEA based on FLAD1 (Hsa)
- MNN14 (Mnn14p): marker via orthology, IEA based on FKTN (Hsa)
- MNN4 (Mnn4p): marker via orthology, IEA based on FKTN (Hsa)
- MYO1 (myosin 1): marker via orthology, IEA based on MYH8 (Hsa)
- PMT2 (dolichyl-phosphate-mannose-protein mannosyltransferase PMT2): implicated via orthology, IEA based on POMT2 (Hsa)
- PMT3 (dolichyl-phosphate-mannose-protein mannosyltransferase PMT3): implicated via orthology, IEA based on POMT2 (Hsa)
- PMT4 (dolichyl-phosphate-mannose-protein mannosyltransferase): implicated via orthology, IEA based on POMT1 (Hsa)
- PMT6 (dolichyl-phosphate-mannose-protein mannosyltransferase PMT6): implicated via orthology, IEA based on POMT2 (Hsa)

Further genes annotated to more specific terms (25):
- AAC1 (ADP/ATP carrier protein AAC1)
- AAC3 (ADP/ATP carrier protein AAC3)
- BET1 (Bet1p)
- BOS1 (Bos1p)
- CCH1 (calcium channel protein CCH1)
- CDC48 (AAA family ATPase CDC48)
- DML1 (Dml1p)
- DYN1 (dynein heavy chain)
- GIS2 (mRNA-binding translational activator GIS2)
- GLR1 (glutathione-disulfide reductase GLR1)
- HMG1 (hydroxymethylglutaryl-CoA reductase (NADPH) HMG1)
- HMG2 (hydroxymethylglutaryl-CoA reductase (NADPH) HMG2)
- HRP1 (Hrp1p)
- MEU1 (S-methyl-5-thioadenosine phosphorylase)
- MTR10 (mRNA transport regulator MTR10)
- NOP13 (Nop13p)
- PET9 (ADP/ATP carrier protein PET9)
- PFK1 (6-phosphofructokinase subunit alpha)
- PFK2 (6-phosphofructokinase subunit beta)
- PSA1 (mannose-1-phosphate guanylyltransferase)
- RPT6 (proteasome regulatory particle base subunit RPT6)
- RQT4 (Rqt4p)
- SGN1 (Sgn1p)
- SIS1 (type II HSP40 co-chaperone SIS1)
- STE24 (zinc metalloprotease)
